RFX2 (regulatory factor X2)
Homo sapiens, ChEA3 tissue library, retina

Content: genes co-expressed with the factor in samples of this tissue

Co-expressed genes (300):
STAB2, MTCO1P1, S100A7A, RP3-449O17.1, OR2T7, CARD14, CTB-167G5.6, TPM4P1, LINC00431, CCL22, MC2R, MTND4P23, CDNF, LOXHD1, CHMP1B2P, FAM169BP, AC009299.4, EYA3, MTND5P12, BX004987.1, NCKAP1L, HSH2D, SLC14A2, FUT2, BTBD19,
RNF125, CD180, RPL23AP66, FAM106A, KCNA7, ZNF665, MUC6, AC092933.4, MTND5P11, MTND5P19, ABCC13, HERC2P5, RP11-797H7.1, PDZD9, MGAT4C, TRPV3, HERC2P8, GALR1, RP11-346I3.2, PIK3C2G, ACSBG2, CCL5, NR1H4, AL354828.1, TRAPPC3L,
LST1, IQCF1, ALG13, MX2, HNRNPA1P23, SLC44A3-AS1, RPL23AP82, RP11-12A20.7, SLC28A2, TIGIT, ATP5MGL, CYLC2, POU2AF1, TREML2, VNN3P, ITK, SLC19A3, MARK2P4, LPO, CTC-258N23.3, TRIM72, ZAN, ANKRD44, PAEP, RP11-17M15.2,
RPL21P135, RP11-157L3.11, AC073072.6, LILRA5, GOLGA6L2, LECT2, PLIN5, TPH2, FCN1, DEFB108A, PIPSL, ADH4, MYCBPAP, KLK2, KCNJ6, CYP4F30P, MUC4, SCIMP, SLC16A7, CDC20B, FAM120C, ZNF675, MTCO3P31, DNAH12, VAV1,
MTND5P29, DAPK2, C10orf53, POTEI, CFAP92, ADIPOQ, RP11-1023L17.2, IKZF3, TMC2, RP11-153M7.3, CORIN, PADI4, CCR4, HHLA2, MTND2P33, MACC1, SPATA17, PPP5D1P, USP17L11, ZNF519, SPC25, AL023806.1, CD300LD, GAGE1, PRKAR1AP1,
NLRP8, FBXO40, CCNYL2, GTF2IP7, KCNJ15, BST1, AL596220.1, PATE3, RP11-421K23.1, ZNF571, GPR82, ACKR2, RP11-104C4.6, ZNF667, GOLGA6L6, RP11-159F24.2, RP11-693N9.2, SPIB, IGKV2D-28, FAM221A, LINC02898, C16orf78, MUC5AC, OR11A1, FPGT-TNNI3K,
MUC2, DNASE1L3, SLC9A4, ZNF971P, GNRHR2, RP11-848G14.5, ADAM29, TRIM73, RP3-499B10.3, PMM2, CYP27C1, RAB6C-AS1, TOGARAM2, ZNF66, COG6, SLC15A1, ITPRID1, RP1-130L23.1, ACP3, PRRG3, STOML1, OPHN1, RP4-771M4.2, WFDC11, CCL16,
ZNF670-ZNF695, ITGAL, RP11-452D2.2, CTD-3088G3.8, GDPGP1, AC068279.3, GGT5, MTCO1P25, FFAR2, ANKLE1, STRC, GIMAP1, SPINK1, CD28, WTIP, AKAP4, BPIFA3, ANKRD20A4P, ACSF3, POTEB, HAP1, AP000705.8, MS4A10, IGSF22, MTATP6P31,
KRT26, UGT1A1, FBXL2, AC079753.4, L2HGDH, BTNL8, UGT2B15, OR7A5, ALG11, RP11-98P2.1, SCGB3A2, RGSL1, RP11-466F5.6, SHISAL2A, GOLGA2P11, ZNF70, TMEM236, CRIPTO, IFIT2, LRRC37A11P, KCTD19, FAM124B, TRIM66, IZUMO2, SHISA9,
KLRK1, ERVW-1, AOPEP, RP11-492D6.3, AC073065.3, FOXI2, NFAM1, ZNF396, ZNF630, IL12RB1, REXO1L1P, KCNMB1, DMBT1L1, SSX2B, KLF8, TARM1, OR4C4P, FAM153B, ELAPOR1, PPIAL4G, CCDC144BP, MYO1F, PILRA, PCDHB1, FAR2P1,
PNLIPRP1, VWA3B, KLHL33, DUSP18, PLA2G7, PARP15, MTND2P15, ODAPH, ACSM2B, IGFL2, AGBL1, RP1-223H12.5, RP11-15B24.5, NUDT9, KCNE1, PXYLP1, ANKS4B, FAM47E, PSG6, SMG1P7, NLRP11, FAM3B, SCML4, RP11-629F19.1, RP11-362F19.2,
DENND2C, CCDC122, APOA2, MTCYBP3, SLC15A5, RGS13, PLA2G4D, MTCO3P42, SH2D3A, MOGAT3, LYPD4, GSTM2, ALPK1, DAPP1, RP11-566K19.12, RPL3L, MYLK3, CHST12, RILPL1, IGHVII-30-43, SCGB2A2, RAET1M, CCDC162P, TRIM53AP, PGM5P2
